PMC9628669-jitc-2022-005548supp003.xlsx-CD117 Progenitor cells-FeatureName KIT
Homo sapiens, Enrichr library Rummagene kinases

Study: PMC9628669
Set type: gene sets mined from supplementary tables of open-access papers
Resource: https://rummagene.com/

Genes (183):
TCIM, PIM3, MRPL28, YBX3, G0S2, SCRIB, GBP3, SIRT7, GPX7, NAB1, ZNF496, CCL4L2, AOPEP, LTB, NME6, HAUS7, SLC44A1, DCK, GABARAPL1, GABARAPL3, ASB2, KRT18, MAST4, ADAMTSL2, BBOF1,
SLPI, TRAPPC2, PLLP, TMED7, GJA1, RAB23, PPOX, GDPD1, SAMD4A, RENBP, TMEM237, POLA2, MS4A1, TNFSF10, C1QTNF6, USP54, TICAM2, CKB, LMNB2, BRD1, IRF2BP1, S100A13, TMED1, LMO4, WFDC2,
PTGDR, WDR72, TFAM, IFI27L2, IL33R, TNFSF13, ARHGAP32, MPLKIP, ERF, KRT8, HIVEP2, PAX5, KRT19, IFFO1, CCDC85B, ACP5, CCL18, SPIN1, INTU, PLK2, CRNKL1, SPINK2, CRTAM, CACTIN, BCL7A,
PDIK1L, CCNF, EIF3A, PRR11, PHLDA2, MYO1D, GBP1, ZDBF2, OTULIN, CD151, MRPL32, IFI27, CCL3L3, SCG2, PBX1, EDN1, TSEN34, IL1B, ZNF526, HLA-DQA2, ACOT9, NAALADL2, PKDCC, IFI27L1, DNAJC10,
FBN1, CCL3L1, PLEC, F2R, VIPAS39, MRPL57, DPF2, HLA-DQA1, CCDC92, ID3, GHRL, TMED7-TICAM2, GBP2, AFF3, NFXL1, CSGALNACT2, CAV1, CALHM6, BRIP1, SHLD3, TIMELESS, SLC8A1, CD48, SPIB, PRR5,
CCL4L1, LST1, GZMH, SFRP4, CYB561D2, MT2A, RBP1, IL6, ELF2, TFPI, APOLD1, CXCL10, NREP, NPTX1, LGMN, DBN1, MT1X, PYGB, ZCCHC3, TIGIT, RNF113A, MMP9, PTGES3L-AARSD1, B3GAT2, ZNF622,
IL17F, CD24, IRF8, ID1, TMEM106A, IFNG, STMND1, PUS10, B3GALT2, TFRC, CD55, CCL3, USP46, PNOC, BASP1, DMKN, PDLIM1, GZMB, SLC23A2, TCEAL9, CCL4, RNH1, CYP1B1, TPSAB1, ZC4H2,
FBXO9, TPSB2, IGFLR1, SREBF1, AARSD1, DDX21, CCND3, KLHL17
